Gene list: Monosomy 22q13.3 ORPHA:48652
Species: Homo sapiens
Database: Enrichr library Orphanet Augmented 2021
Set type: genes associated with a disease
Resource: http://www.orphadata.org/

Genes (101):
- HSPA12A (heat shock protein family A (Hsp70) member 12A)
- ATP9A (ATPase phospholipid transporting 9A)
- MMP15 (matrix metallopeptidase 15)
- TLN2 (talin 2)
- OBSL1 (obscurin like cytoskeletal adaptor 1)
- TANC1 (tetratricopeptide repeat, ankyrin repeat and coiled-coil containing 1)
- LAMA5 (laminin subunit alpha 5)
- BCAR1 (BCAR1 scaffold protein, Cas family member)
- B4GALT2 (beta-1,4-galactosyltransferase 2)
- HSPG2 (heparan sulfate proteoglycan 2)
- MPDZ (multiple PDZ domain crumbs cell polarity complex component)
- AGAP1 (ArfGAP with GTPase domain, ankyrin repeat and PH domain 1)
- SPTBN2 (spectrin beta, non-erythrocytic 2)
- SH3D19 (SH3 domain containing 19)
- APP (amyloid beta precursor protein)
- CTIF (cap binding complex dependent translation initiation factor)
- CPE (carboxypeptidase E)
- VWA1 (von Willebrand factor A domain containing 1)
- YAP1 (Yes1 associated transcriptional regulator)
- BAHCC1 (BAH domain and coiled-coil containing 1)
- GNA11 (G protein subunit alpha 11)
- FNDC4 (fibronectin type III domain containing 4)
- GPRC5B (G protein-coupled receptor class C group 5 member B)
- NLGN2 (neuroligin 2)
- KCNIP3 (potassium voltage-gated channel interacting protein 3)
- SEMA3F (semaphorin 3F)
- LRP4 (LDL receptor related protein 4)
- PACSIN3 (protein kinase C and casein kinase substrate in neurons 3)
- RTKN (rhotekin)
- PTPRU (protein tyrosine phosphatase receptor type U)
- AC255361
- TNS2 (tensin 2)
- JCAD (junctional cadherin 5 associated)
- ARHGAP23 (Rho GTPase activating protein 23)
- NES (nestin)
- LAMB2 (laminin subunit beta 2)
- CAP2 (cyclase associated actin cytoskeleton regulatory protein 2)
- PTPRG (protein tyrosine phosphatase receptor type G)
- PHLDB1 (pleckstrin homology like domain family B member 1)
- CEP170B (centrosomal protein 170B)
- PLXNB1 (plexin B1)
- STARD13 (StAR related lipid transfer domain containing 13)
- NR2F1 (nuclear receptor subfamily 2 group F member 1)
- CDC42BPB (CDC42 binding protein kinase beta)
- TBC1D16 (TBC1 domain family member 16)
- GPC1 (glypican 1)
- DOCK6 (dedicator of cytokinesis 6)
- SHANK3 (SH3 and multiple ankyrin repeat domains 3)
- PTPN21 (protein tyrosine phosphatase non-receptor type 21)
- ENAH (ENAH actin regulator)
- EGFR (epidermal growth factor receptor)
- AMOTL2 (angiomotin like 2)
- RASIP1 (Ras interacting protein 1)
- MEGF8 (multiple EGF like domains 8)
- ADGRL2 (adhesion G protein-coupled receptor L2)
- NR2F2 (nuclear receptor subfamily 2 group F member 2)
- AIF1L (allograft inflammatory factor 1 like)
- LIMCH1 (LIM and calponin homology domains 1)
- ARHGEF17 (Rho guanine nucleotide exchange factor 17)
- SMARCA1 (SNF2 related chromatin remodeling ATPase 1)
- CYP26B1 (cytochrome P450 family 26 subfamily B member 1)
- ADCY6 (adenylate cyclase 6)
- NAV2 (neuron navigator 2)
- CASKIN2 (CASK interacting protein 2)
- PALM (paralemmin)
- TEAD1 (TEA domain transcription factor 1)
- COL6A1 (collagen type VI alpha 1 chain)
- ANTXR1 (ANTXR cell adhesion molecule 1)
- UNC13B (unc-13 homolog B)
- SCARA3 (scavenger receptor class A member 3)
- PTPRF (protein tyrosine phosphatase receptor type F)
- FERMT2 (FERM domain containing kindlin 2)
- COL4A2 (collagen type IV alpha 2 chain)
- DDAH1 (dimethylarginine dimethylaminohydrolase 1)
- APBB2 (amyloid beta precursor protein binding family B member 2)
- UNC5B (unc-5 netrin receptor B)
- TJP1 (tight junction protein 1)
- DAB2IP (DAB2 interacting protein)
- RHBDF1 (rhomboid 5 homolog 1)
- PCGF2 (polycomb group ring finger 2)
- SYT7 (synaptotagmin 7)
- SYDE1 (synapse defective Rho GTPase activating protein 1)
- CDR2L (cerebellar degeneration related protein 2 like)
- ARHGAP39 (Rho GTPase activating protein 39)
- MTSS2 (MTSS I-BAR domain containing 2)
- CNOT12 (CCR4-NOT transcription complex subunit 12)
- AADAT (aminoadipate aminotransferase)
- FKBP10 (FKBP prolyl isomerase 10)
- DOCK1 (dedicator of cytokinesis 1)
- CDC42BPA (CDC42 binding protein kinase alpha)
- NHERF2 (NHERF family PDZ scaffold protein 2)
- SH3PXD2B (SH3 and PX domains 2B)
- LIFR (LIF receptor subunit alpha)
- NUAK1 (NUAK family kinase 1)
- MAGI1 (membrane associated guanylate kinase, WW and PDZ domain containing 1)
- KIRREL1 (kirre like nephrin family adhesion molecule 1)
- CCN1 (cellular communication network factor 1)
- EPB41L1 (erythrocyte membrane protein band 4.1 like 1)
- ITSN1 (intersectin 1)
- SHC2 (SHC adaptor protein 2)
- RBFOX2 (RNA binding fox-1 homolog 2)
